bpde
Homo sapiens, Harmonizome dataset GeneRIF Biological Term Annotations

Set type: biological term
Association: gene-biological term associations from literature-supported statements describing functions of genes
Measurement: association by literature curation

Genes (13):
ERCC1 ABCC2 OGG1 POLK DNMT1 ERCC2 ABCC1 HSPA4 MUTYH DNMT3B CCND1 DDX3X HSPB2
